AUUGCAC
Rattus norvegicus, miEAA, miRBase Seed family mature

microRNAs (5):
rno-miR-25-3p, rno-miR-363-3p, rno-miR-32-5p, rno-miR-92b-3p, rno-miR-92a-3p
